Organism: Homo sapiens
Source: GenCC gene-disease validity submissions

Genes (1):
- M1AP (meiosis 1 associated protein): limited (autosomal recessive, Labcorp Genetics (formerly Invitae)) PMID:23269666 PMID:32017041; strong (autosomal recessive, PanelApp Australia) PMID:32673564

Disease: spermatogenic failure 48
Identifier: MONDO:0030846
